# Type 2 diabetes mellitus

Organism: Rattus norvegicus
Source: miEAA, MNDR mature

microRNAs (6):
- rno-miR-143-3p
- rno-miR-103-3p
- rno-miR-122-5p
- rno-miR-335
- rno-miR-212-3p
- rno-miR-132-3p
